regulation of cellular component size
Macaca mulatta, Gene Ontology annotations

A process that modulates the size of a cellular component.

Identifier: GO:0032535
Parent terms: is a cellular component organization; is a regulation of anatomical structure size
Child terms with annotated genes: regulation of cell size (70); regulation of autophagosome size (3); regulation of actin filament length (114); regulation of cell projection size (4); regulation of peroxisome size (3); regulation of nucleus size (1); regulation of vesicle size (5)
Aspect: biological process
Evidence codes: IEA electronic annotation

Genes annotated directly (1):
- ADD1 (adducin 1): involved in, IEA

Further genes annotated to more specific terms (193):
CAPZA2, CSF3, HP1BP3, AP2M1, BAIAP2L2, AQP4, MTPN, CYRIA, SEMA4D, PYCARD, AKT1S1, CAPZA3, TMOD1, PEX11A, VILL, VEGFA, ADD3, LAMTOR4, CARMIL2, SEMA3G, ARHGAP18, PTPRS, CDH2, KANK3, CCL21,
SEMA3A, NCKAP1, FLII, ALS2, CFL2, PRKCD, RHOA, KANK4, ARHGAP5, SNX9, RASA1, TRPV2, ARPC5, CLN3, ARHGAP40, PFN2, AVIL, ATP13A2, ZFYVE27, VASP, PRKCE, PLXNA4, GNB3, ARHGAP28, CDC42EP3,
FCHSD2, PFN1, LATS1, P2RX7, SWAP70, LMOD2, TWF2, SLC12A1, PAK3, ABL1, CDHR5, ULK2, NAA80, DBN1, SHANK3, SSH1, TMOD3, BAIAP2, EVL, MAP3K13, ABCB8, MAP2, PEX11B, LRRC8A, DAAM2,
WDR1, OXSR1, ESAM, HIP1, RPTOR, PFN3, AQP11, CTTN, KCNMA1, LMOD1, PTK2B, DIP2B, ARFGEF1, AQP12, COTL1, DNAJC16, CYRIB, WNK1, NHERF1, CCL26, CAPG, HCLS1, WNK3, BRK1, TMOD4,
A0A1D5Q2E8, SSH3, WAS, C7H15orf62, PLS1, BAG4, RAB3B, TWF1, ACTN2, MTOR, SH3BP1, NCKAP1L, DSCAM, CIT, ARHGAP35, TLR9, PICALM, CDC42EP4, PLEKHH2, CYFIP2, GSN, DEPTOR, MYO3A, SCIN, CAV3,
CARMIL1, PIK3CA, MYO3B, CYFIP1, PEX11G, SEMA7A, VIM, SLIT2, KANK2, CLNS1A, ANO6, EPS8, BDNF, LMOD3, CDHR2, TMOD2, HIP1R, MYADM, BMPR2, MEGF8, CDC42EP1, MT3, RTN4R, LRRC8E, ASB2,
CLCN3, RTN4, ISLR, PLEK, EPHA7, F2RL1, ARF6, NCK2, RAP1GAP2, SLC12A6, NCK1, CAPZB, CCL11, FER, ULK1, RAB22A, ISLR2, BAIAP2L1, GPRC5B, VIL1, PRR16, ABITRAM, UBE2D4, CAPZA1, EDN1,
JUP, CRACD, PLXNA3, FCHSD1, KANK1, GOLGA4, ARPC5L, CCDC51, POU4F2, ADD2, HAX1, LOC695267, CERS5, STK39, GBA2, MSN, SSH2, PLEKHG2
